Organism: Homo sapiens
Source: Enrichr library Rare Diseases AutoRIF Gene Lists
Set type: genes associated with a disease
Resource: https://amp.pharm.mssm.edu/geneshot/

Genes (161):
ADAM22, ADAM23, ADM, AFP, AHR, AIRE, AK5, ALK, ANG, APP, AQP4, AQP9, ARC, ARHGAP26, BAD, BCR, BRSK2, C2, CA1, CA2, CA3, CA4, CASP3, CASR, CBS,
CD19, CD1A, CD274, CD34, CD4, CD5, CD68, CD99, CDR2, CHAT, CHIA, CIC, CLC, CLCN1, CNP, CNTN1, CNTN2, CNTNAP2, COIL, CRMP1, CRP, CYP2C19, DCC, DENND2B, DNER,
DPP10, DPYSL3, DPYSL5, ECD, EGFR, ELAVL3, ELAVL4, EMX1, ENO1, EWSR1, F7, F8, FOS, GABARAP, GAL, GAN, GAST, GFAP, GLA, GLUD2, GPT, GRIN1, GRM5, HBD, HIRA,
HLA-B, HLA-DQB1, HLA-DRB1, HLA-DRB4, HP, ICAM1, IDE, IGLON5, IL10, IL4, IL6, ITCH, KCNA6, KCNJ1, KCNJ2, KCNQ1, KCNQ3, KIT, KRT19, L1CAM, LAT, LGI1, LGI2, LGI4, LIG1,
LSS, MAG, MAL, MALL, MAP2, MBP, MIP, MMD, MMUT, MOG, MOS, MPG, MTR, MUSK, MYC, MYCN, NECTIN1, NGF, NMS, NODAL, NPY, NUCLEOLIN, OAT, PALM, PDCD1,
PDF, PML, PNMA1, PNMA2, POLE, POLK, POMC, POR, PRKN, PSD, PTGS2, REN, RHO, RIDA, SCD, SCT, SELL, SEMA3A, SH2D1A, SLC18A3, SMC3, SMS, SOX1, SOX2, SRI,
STAR, TAT, TECTA, TG, TLR3, TMEM119, TNF, TPO, TSPO, TST, ZIC4

Set: Limbic encephalitis
